# NKX6-2 (NK6 homeobox 2)

Organism: Homo sapiens
Source: ChEA3 tissue library, lung
Content: genes co-expressed with the factor in samples of this tissue

Co-expressed genes (300):
ACTA1, UBE2Q2P1, GMEB1, PAICSP1, RAB6C, CEP76, SYNJ2BP, TREH, PNLIPP1, FOXH1, TMEM168, PUDP, ZNF177, EID2B, KCNN1, PAXIP1, BDNF, ACTG1P23, RP11-147I3.1, CXXC5, FAM197Y7, RP11-346C16.4, P2RY11, RPL26P19, FAM197Y3,
PCDHB9, ZNF215, ZC3H10, MIEF2, SEPTIN7P9, RP11-12M9.4, QTRT2, RASSF9, FAM135A, PDXDC2P, HCFC1R1, MAP2K7, GS1-124K5.8, AGO4, RP5-937E21.8, LMOD1, OR6U2P, RP11-672F9.1, CLDN34, CTC-312O10.2, RP11-741G21.1, AC131097.4, RP13-228J13.10, DEFB109B, CYP4A26P,
BCRP1, RP11-403I13.9, RP3-511B24.5, FAM25BP, RPL23AP34, RP11-481L19.3, RP11-84A14.6, ACSM5P1, RP13-210D15.4, RP11-131M6.1, GPR79P, PTP4A1P6, RP11-481L19.2, LGALS9DP, RP11-402G3.5, GRIFIN, OR5BK1P, ENPP7P5, CTD-2285G11.1, XX-FW81066F1.2, TRIM26BP, FXYD6-FXYD2, HCG22, AC007272.3, AC005779.2,
FAM74A3, NIPA2P1, RP11-727A23.8, NACA4P, OR10AB1P, MRPL35P3, MED28P8, REG3G, RP11-403I13.4, OR8T1P, RP11-166N6.3, CCL27, GPAA1P1, RP1-172H20.4, OR52H2P, OR5E1P, OR5BT1P, RP11-508N22.9, SRP54-AS1, AC055876.1, CCDC196, BMS1P21, IQANK1, FAM238A, RP11-586K12.13,
AC073464.7, FAM25A, IFITM4P, RP11-15B24.3, PDZK1P1, RP11-848G14.2, OR7E101P, SPINK7, COX7BP2, RP11-613H2.1, OR52V1P, RP11-322N21.2, OR2A42, RP11-644F5.15, RP11-303G3.6, RP11-113C12.4, AC004381.8, KRT18P60, CNTD1, ENPP7P7, RP13-210D15.9, RP11-477J21.2, OOSP1, CTC-250P20.2, RP11-690I21.3,
RP13-644M16.4, RP11-346J10.2, CNDP1, PFN1P4, RP11-369J21.13, BP-2171C21.2, RP11-1281K21.2, LY6L, UGT2B10, NUP210P3, PLGLA, AC007283.4, GOLGA8M, AL450992.6, AC093063.2, PGBD4P3, RP11-343C2.9, OR2A1, OR5BA1P, SIGLEC22P, ETDB, ANKRD40, GKN3P, OR6E1P, RP11-645C24.4,
RHOXF1P1, DPPA2P4, RP11-403P17.5, AGAP13P, BMS1P3, RP11-113D6.10, AQP2, RP11-100G15.12, C14orf180, AC009120.3, AC090774.2, SPATA20P1, RP11-506K19.1, BMS1P7, RP11-368M16.7, PPP1R2P4, RP11-382B18.5, RP11-574K11.31, CSPG4P5, RP11-605P22.1, RP5-1173I20.1, RP11-343C2.7, AC073135.8, CICP6, KRT8P47,
RP11-402G3.3, AC010642.2, CYP2G1P, ZNF705A, VENTXP6, RP11-157L3.6, RP11-192N10.2, RP11-231C14.6, CTD-2649C14.1, RP11-752G15.4, OR56B4, RP11-274B21.13, RNF186, PDE4DIPP4, ENPP7P4, DPYS, MYH7, ANKRD62P1, PCBP2P1, RP11-23J9.7, AC018804.6, PPP1R2P6, RP11-986G18.3, HMGN2P28, TSSK1B,
LINC02881, RSU1P3, IGHE, TDH, FAM151A, TSSK2, RP11-505K9.4, BMS1P4, RP11-182J1.14, RP11-123K3.4, CDRT15, UBE2Q2P11, AP005242.1, RPL30P15, PLGLB2, TSC22D2, RP11-23J9.6, RP11-686G8.1, RP4-665N4.4, MBL3P, ADAM21, RP11-702H23.2, RP11-346M5.1, DEFB109A, PFN1P3,
MAP4K5, RP11-141C7.2, YTHDF3, AC005041.11, AC018735.1, RP11-119D9.4, TUBA3E, KRTAP5-2, OR4B2P, RP11-106M3.2, RP5-1125M8.3, AC114737.3, SEC22B, RP11-266K4.1, MRPS6P2, RP11-576N17.3, GRM6, CTD-2313N18.7, C5orf67, FGF7P2, AL365273.1, ANKRD18CP, AC213203.1, RP11-184J23.2, SULT1A3,
CR848007.2, PFN1P6, PFN1P8, RP11-440I14.4, SMIM10L2B, RP11-551L14.8, RP11-1305N21.3, HCG27, RPL23AP51, CLCP1, RP11-340E6.1, ACKR5, SLC25A33, IRF5P1, RP11-206L10.8, AC005822.1, ULK4P2, RPS21P4, HMGN2P38, AC243587.1, HMGN2P5, RP11-1280N14.3, RP11-74M13.5, CSPG4P13, RNASE2,
WASHC2FP, CYP4F25P, DEFB109D, LAP3, RP11-213G2.1, PPP1R2P1, CCND2P1, OR56A7P, RNF214, OR2A4, DPPA2P3, CLEC19A, AC007389.1, RP4-614O4.11, RP11-50E11.2, AC079753.4, RNASE3, RP11-342A23.1, ENPP7P14, GID4, AC023908.1, RP11-322E11.6, HMGN2P35, TRGV1, AC027682.1
